Negative Regulation of Protein Depolymerization (GO:1901880)
Homo sapiens, Enrichr library GO Biological Process 2026

Set type: genes annotated to a Gene Ontology biological process
Resource: http://www.geneontology.org/

Genes (26):
APC, APC2, ARHGEF2, ATXN7, BMERB1, CAMSAP2, CIB1, CKAP2, CLASP1, CLASP2, FGF13, GAS2L1, GAS2L2, HDGFL3, KATNB1, LIMA1, MID1IP1, NAV3, PIK3CA, PLEKHH2, SPEF1, STMN2, TAOK1, TPX2, TRIM54,
TTBK2
